Organism: Homo sapiens
Source: Human Protein Atlas

Genes (84):
- ACTBL2 (actin beta like 2): (cell type enhanced, 1.0 nCPM)
- ACY3 (aminoacylase 3): (cell type enhanced, 22.1 nCPM)
- AGR2 (anterior gradient 2, protein disulphide isomerase family member): (cell type enhanced, 2000.8 nCPM)
- BPIFB1 (BPI fold containing family B member 1): (group enriched, 5146.7 nCPM)
- BPIFB2 (BPI fold containing family B member 2): (cell type enriched, 685.8 nCPM)
- C2CD4D (C2 calcium dependent domain containing 4D): (cell type enhanced, 5.8 nCPM)
- C6orf58 (chromosome 6 open reading frame 58): (cell type enhanced, 159.0 nCPM)
- CBR3 (carbonyl reductase 3): (cell type enhanced, 130.5 nCPM)
- CCL28 (C-C motif chemokine ligand 28): (cell type enhanced, 307.3 nCPM)
- CD8B2 (CD8B family member 2): (cell type enhanced, 1.6 nCPM)
- CENPW (centromere protein W): (cell type enhanced, 122.0 nCPM)
- CHST9 (carbohydrate sulfotransferase 9): (cell type enhanced, 510.6 nCPM)
- CLU (clusterin): (cell type enhanced, 4613.4 nCPM)
- CP (ceruloplasmin): (cell type enhanced, 432.2 nCPM)
- CRACR2B (calcium release activated channel regulator 2B): (cell type enhanced, 130.7 nCPM)
- CTAG2 (cancer/testis antigen 2): (cell type enhanced, 15.3 nCPM)
- CX3CL1 (C-X3-C motif chemokine ligand 1): (cell type enhanced, 65.4 nCPM)
- CXCL17 (C-X-C motif chemokine ligand 17): (cell type enhanced, 945.0 nCPM)
- CYP4X1 (cytochrome P450 family 4 subfamily X member 1): (cell type enhanced, 114.0 nCPM)
- DMBT1 (deleted in malignant brain tumors 1): (cell type enhanced, 644.8 nCPM)
- DMRTA2 (DMRT like family A2): (cell type enhanced, 9.0 nCPM)
- DUSP23 (dual specificity phosphatase 23): (cell type enhanced, 292.2 nCPM)
- EDAR (ectodysplasin A receptor): (cell type enhanced, 16.6 nCPM)
- ERN2 (endoplasmic reticulum to nucleus signaling 2): (cell type enhanced, 51.0 nCPM)
- FOLR1 (folate receptor alpha): (cell type enhanced, 302.6 nCPM)
- FOXC1 (forkhead box C1): (cell type enhanced, 148.2 nCPM)
- FOXC2 (forkhead box C2): (cell type enhanced, 13.9 nCPM)
- FOXL1 (forkhead box L1): (cell type enhanced, 1.9 nCPM)
- FUT2 (fucosyltransferase 2 (H blood group)): (cell type enhanced, 115.5 nCPM)
- GABRP (gamma-aminobutyric acid type A receptor subunit pi): (cell type enhanced, 183.8 nCPM)
- GDF5 (growth differentiation factor 5): (cell type enhanced, 3.4 nCPM)
- GJC3 (gap junction protein gamma 3): (cell type enhanced, 18.3 nCPM)
- GLYATL2 (glycine-N-acyltransferase like 2): (cell type enhanced, 59.8 nCPM)
- GPR12 (G protein-coupled receptor 12): (cell type enhanced, 7.8 nCPM)
- HOXA2 (homeobox A2): (cell type enhanced, 3.7 nCPM)
- HTR3A (5-hydroxytryptamine receptor 3A): (cell type enhanced, 1.1 nCPM)
- INHBB (inhibin subunit beta B): (cell type enhanced, 42.3 nCPM)
- IRX4 (iroquois homeobox 4): (cell type enhanced, 22.2 nCPM)
- KCTD14 (potassium channel tetramerization domain containing 14): (cell type enhanced, 14.0 nCPM)
- KRT15 (keratin 15): (cell type enhanced, 919.1 nCPM)
- KRT19 (keratin 19): (cell type enhanced, 4482.7 nCPM)
- KRT7 (keratin 7): (cell type enhanced, 1541.1 nCPM)
- KRT81 (keratin 81): (cell type enhanced, 27.2 nCPM)
- LCN2 (lipocalin 2): (cell type enhanced, 3734.1 nCPM)
- LHFPL7 (LHFPL tetraspan subfamily member 7): (cell type enhanced, 10.0 nCPM)
- LOXL4 (lysyl oxidase like 4): (cell type enhanced, 28.8 nCPM)
- LPO (lactoperoxidase): (cell type enhanced, 66.0 nCPM)
- LTF (lactotransferrin): (cell type enhanced, 3406.3 nCPM)
- LYZ (lysozyme): (cell type enhanced, 8175.1 nCPM)
- MIA (MIA SH3 domain containing): (group enriched, 91.4 nCPM)
- MMP7 (matrix metallopeptidase 7): (cell type enhanced, 2335.9 nCPM)
- MUC5B (mucin 5B, oligomeric mucus/gel-forming): (group enriched, 1170.9 nCPM)
- NKX2-6 (NK2 homeobox 6): (group enriched, 2.2 nCPM)
- NOXO1 (NADPH oxidase organizer 1): (cell type enhanced, 27.2 nCPM)
- NPBWR1 (neuropeptides B and W receptor 1): (cell type enhanced, 1.2 nCPM)
- NXPE2 (neurexophilin and PC-esterase domain family member 2): (cell type enhanced, 10.8 nCPM)
- ODAM (odontogenic, ameloblast associated): (cell type enhanced, 102.5 nCPM)
- PDLIM4 (PDZ and LIM domain 4): (cell type enhanced, 185.2 nCPM)
- PIGR (polymeric immunoglobulin receptor): (cell type enhanced, 1761.7 nCPM)
- PLEKHS1 (pleckstrin homology domain containing S1): (cell type enhanced, 139.3 nCPM)
- PLPP2 (phospholipid phosphatase 2): (cell type enhanced, 221.7 nCPM)
- RARRES1 (retinoic acid receptor responder 1): (cell type enhanced, 1610.9 nCPM)
- RASSF10 (Ras association domain family member 10): (cell type enhanced, 10.2 nCPM)
- RHOV (ras homolog family member V): (cell type enhanced, 319.0 nCPM)
- S1PR5 (sphingosine-1-phosphate receptor 5): (cell type enhanced, 12.1 nCPM)
- SAA2-SAA4 (SAA2-SAA4 readthrough): (cell type enhanced, 59.7 nCPM)
- SCARA3 (scavenger receptor class A member 3): (cell type enhanced, 94.0 nCPM)
- SCGB3A1 (secretoglobin family 3A member 1): (group enriched, 27328.9 nCPM)
- SCPEP1 (serine carboxypeptidase 1): (cell type enhanced, 340.9 nCPM)
- SIM2 (SIM bHLH transcription factor 2): (cell type enhanced, 41.9 nCPM)
- SLC39A2 (solute carrier family 39 member 2): (cell type enhanced, 5.8 nCPM)
- SLC4A11 (solute carrier family 4 member 11): (cell type enhanced, 75.0 nCPM)
- SLITRK6 (SLIT and NTRK like family member 6): (cell type enhanced, 33.2 nCPM)
- SLPI (secretory leukocyte peptidase inhibitor): (cell type enhanced, 31818.4 nCPM)
- SPDEF (SAM pointed domain containing ETS transcription factor): (cell type enhanced, 45.5 nCPM)
- TCN1 (transcobalamin 1): (cell type enhanced, 564.6 nCPM)
- TFCP2L1 (transcription factor CP2 like 1): (cell type enhanced, 720.9 nCPM)
- TMC5 (transmembrane channel like 5): (cell type enhanced, 324.5 nCPM)
- TMPRSS5 (transmembrane serine protease 5): (cell type enhanced, 13.6 nCPM)
- TNS4 (tensin 4): (cell type enhanced, 151.3 nCPM)
- UBD (ubiquitin like modifier D): (cell type enhanced, 1.3 nCPM)
- VTCN1 (V-set domain containing T cell activation inhibitor 1): (cell type enhanced, 62.9 nCPM)
- WFDC2 (WAP four-disulfide core domain 2): (cell type enhanced, 10204.5 nCPM)
- WNT5B (Wnt family member 5B): (cell type enhanced, 124.2 nCPM)

Gene class: Elevated expression in Submucosal glandular cells (cell type)
